Organism: Homo sapiens
Source: Harmonizome dataset Reactome Pathways 2014
Set type: pathway

Genes (29):
CARM1, CCN2, CHD9, CREBBP, GATA4, HELZ2, HIPK1, HIPK2, KAT2B, MED1, NCOA1, NCOA2, NCOA6, NKX2-5, NPPA, PPARA, RUNX2, RXRA, SMARCD3, TBL1X, TBL1XR1, TBX5, TEAD1, TEAD2, TEAD3,
TEAD4, TGS1, WWTR1, YAP1

Gene list: YAP1- and WWTR1 (TAZ)-stimulated gene expression
Link: http://www.reactome.org/PathwayBrowser/#/R-HSA-2032785
